# GO0032461 positive regulation of protein oligomerization

Organism: Homo sapiens
Source: miEAA, miRWalk GO mature

microRNAs (45):
- hsa-let-7b-5p
- hsa-let-7f-2-3p
- hsa-miR-1-3p
- hsa-miR-10b-5p
- hsa-miR-122-5p
- hsa-miR-124-3p
- hsa-miR-125a-5p
- hsa-miR-125b-5p
- hsa-miR-1285-3p
- hsa-miR-148b-3p
- hsa-miR-149-5p
- hsa-miR-150-5p
- hsa-miR-15a-5p
- hsa-miR-16-5p
- hsa-miR-186-5p
- hsa-miR-18a-3p
- hsa-miR-193b-3p
- hsa-miR-196b-5p
- hsa-miR-200c-3p
- hsa-miR-214-3p
- hsa-miR-221-3p
- hsa-miR-222-3p
- hsa-miR-25-3p
- hsa-miR-26b-5p
- hsa-miR-27a-3p
- hsa-miR-296-5p
- hsa-miR-29c-3p
- hsa-miR-30a-5p
- hsa-miR-30d-5p
- hsa-miR-324-5p
- hsa-miR-331-3p
- hsa-miR-335-5p
- hsa-miR-34a-5p
- hsa-miR-365a-3p
- hsa-miR-380-5p
- hsa-miR-454-3p
- hsa-miR-485-5p
- hsa-miR-504-5p
- hsa-miR-605-5p
- hsa-miR-608
- hsa-miR-612
- hsa-miR-7-5p
- hsa-miR-92a-3p
- hsa-miR-93-5p
- hsa-miR-98-5p
